positive regulation of epidermal cell differentiation
Homo sapiens, Harmonizome dataset GO Biological Process Annotations 2023

Any process that activates or increases the frequency, rate or extent of epidermal cell differentiation. (Gene Ontology, GO_0045606)

Link: http://amigo.geneontology.org/amigo/term/GO_0045606
Set type: biological process
Association: gene-biological process associations from curated gene annotations
Measurement: association by literature curation

Genes (19):
- BMP4 (bone morphogenetic protein 4)
- CYP27B1 (cytochrome P450 family 27 subfamily B member 1)
- ETV4 (ETS variant transcription factor 4)
- FOXC1 (forkhead box C1)
- IL20 (interleukin 20)
- KDF1 (keratinocyte differentiation factor 1)
- MACROH2A1 (macroH2A.1 histone)
- MACROH2A2 (macroH2A.2 histone)
- MED1 (mediator complex subunit 1)
- NCOA3 (nuclear receptor coactivator 3)
- NME2 (NME/NM23 nucleoside diphosphate kinase 2)
- NUMA1 (nuclear mitotic apparatus protein 1)
- PLAAT4 (phospholipase A and acyltransferase 4)
- PRKCH (protein kinase C eta)
- SFN (stratifin)
- SFRP4 (secreted frizzled related protein 4)
- SULT2B1 (sulfotransferase family 2B member 1)
- TRIM16 (tripartite motif containing 16)
- ZBED2 (zinc finger BED-type containing 2)
